Organism: Rattus norvegicus
Source: Rat Genome Database disease ontology annotations
Evidence codes: ISO sequence orthology

Genes annotated directly (2):
- Atp1a2 (ATPase Na+/K+ transporting subunit alpha 2): ISO from OMIM; ISO from ClinVar PMID:11439943
- Cacna1a (calcium voltage-gated channel subunit alpha1 A): ISO from ClinVar PMID:25741868

Disease: Alternating Hemiplegia of Childhood 1
Alternating hemiplegia of childhood is a rare syndrome of episodic hemi- or quadriplegia lasting minutes to days. Most cases are accompanied by dystonic posturing, choreoathetoid movements, nystagmus, other ocular motor abnormalities, autonomic disturbances, and progressive cognitive impairment. Alternating hemiplegia of childhood-1 (AHC1) is caused by heterozygous mutation in the ATP1A2 gene on chromosome 1q23. (OMIM)
Identifier: DOID:9009197
Synonyms: AHC1
Parent terms: is a alternating hemiplegia of childhood
